Phenotype: gastric ulcer
Species: Mus musculus
Database: Mouse Genome Informatics, Mammalian Phenotype annotations of single-gene genotypes
Description: a lesion on the mucosal surface of the stomach, usually produced by the sloughing of inflammatory necrotic tissue
Identifier: MP:0003282
Parent terms: is a peptic ulcer; is a abnormal stomach mucosa morphology

Genes whose perturbation gives this phenotype (5):
- Cyld (CYLD lysine 63 deubiquitinase): Cyld<tm1Lex>/Cyld<tm1Lex> PMID:17053834
- Kitl (kit ligand): Kitl<Sl>/Kitl<Sl-d> PMID:1325193
- Plg (plasminogen): Plg<tm1Jld>/Plg<tm1Jld> PMID:7705657; Plg<tm1Jld>/Plg<tm1Jld> PMID:8929539; Plg<tm1Dco>/Plg<tm1Dco> PMID:7586361
- Tgfb1 (transforming growth factor, beta 1): Tgfb1<tm1Doe>/Tgfb1<tm1Doe> PMID:1436033
- Il6st (interleukin 6 signal transducer): Il6st<tm1Ard>/Il6st<tm1Ard> PMID:11457894
